# calmodulin-activated dual specificity 3',5'-cyclic-GMP, 3',5'-cyclic-AMP phosphodiesterase activity

Organism: Gallus gallus
Source: Gene Ontology annotations
Aspect: molecular function
Evidence codes: IBA biological aspect of ancestor; IEA electronic annotation

Catalysis of the reactions: 3',5'-cyclic AMP + H2O = AMP + H+ and 3',5'-cyclic GMP + H2O = GMP + H+; this activity is activated by binding to calcium-bound calmodulin.

Genes annotated directly (3):
- PDE1A (phosphodiesterase 1A): enables, IBA; IEA
- A0A8V0ZHM1: enables, IBA; IEA
- PDE1B (phosphodiesterase 1B): enables, IBA; IEA

Identifier: GO:0004117
Parent terms: is a 3',5'-cyclic-AMP phosphodiesterase activity; is a 3',5'-cyclic-GMP phosphodiesterase activity
